positive regulation of amyloid precursor protein catabolic process
Canis lupus familiaris, Gene Ontology annotations

Any process that activates or increases the frequency, rate or extent of amyloid precursor protein catabolic process.

Identifier: GO:1902993
Synonyms: positive regulation of amyloid precursor protein breakdown; positive regulation of amyloid precursor protein catabolism; positive regulation of amyloid precursor protein degradation; positive regulation of APP catabolic process; positive regulation of APP catabolism; up regulation of amyloid precursor protein breakdown
Parent terms: is a positive regulation of protein metabolic process; is a regulation of amyloid precursor protein catabolic process
Regulates: positively regulates amyloid precursor protein catabolic process
Child terms with annotated genes: positive regulation of amyloid-beta formation (10)
Aspect: biological process
Evidence codes: IEA electronic annotation

Genes annotated directly (2):
- EFNA3 (ephrin A3): involved in, IEA
- EPHA4 (EPH receptor A4): involved in, IEA

Further genes annotated to more specific terms (9):
CASP3, CHRNA7, CLU, GSAP, GSK3A, IFNG, RECK, SLC2A13, TNF
